MCOLN3
Homo sapiens, miEAA, miRTarBase mature

microRNAs (6):
- hsa-miR-3127-3p
- hsa-miR-4668-3p
- hsa-miR-4668-5p
- hsa-miR-548c-3p
- hsa-miR-605-5p
- hsa-miR-6756-3p
